# blepharophimosis

Organism: Homo sapiens
Source: Harmonizome dataset HPO Gene-Disease Associations
Set type: phenotype
Association: gene-phenotype associations by mapping disease genes to disease phenotypes
Measurement: association by data aggregation

Genes (104):
ERCC6 FNBP4 RAPSN ELN FANCD2 RAD51C PAX3 SLX4 MECP2 TBL2 SCARF2 PCNT FIG4 STRA6 UBE3B TBX15 WDR35 ABCC9 CUL4B ERCC4 TP63 COLEC11 ANK1 KCNJ2 FANCG
RECQL4 FAM111A FANCF FANCM CEP57 SALL4 MAPK1 SMARCA2 DNMT3A KANSL1 BCR GTF2I LMNA KCTD1 THOC6 TBX1 KAT6B CRKL BCOR STAC3 LIMK1 MOGS ATR ALX4 FBN1
FANCC ADAMTSL2 MYCN CHN1 RAB18 SOX9 FOXG1 RBPJ HSPG2 LIG4 FANCE CHL1 DOK7 PIEZO2 NSUN2 BAZ1B B3GLCT ORC1 GPC6 MYH3 SEPTIN9 DCHS1 GTF2IRD1 SALL1 MED12
MASP1 PALB2 CRBN ZMPSTE24 FANCI SIM1 KMT2A ERCC1 CLIP2 LIFR HHAT BRCA2 BRIP1 FANCB ERF FANCL FAT4 FANCA FOXL2 RAB40AL SLC2A10 PHF6 RFC2 CNTN4 ARID1B
GJA1 SMAD4 PYCR1 SMOC1

Link: http://compbio.charite.de/hpoweb/showterm?id=HP:0000581
